Organism: Mus musculus
Source: miEAA, miRWalk GO mature

microRNAs (10):
mmu-miR-181a-5p, mmu-miR-301b-3p, mmu-miR-9-5p, mmu-miR-149-5p, mmu-miR-24-3p, mmu-miR-19b-3p, mmu-miR-7b-5p, mmu-miR-26a-5p, mmu-miR-30e-5p, mmu-miR-124-3p

microRNA set: GO0009311 oligosaccharide metabolic process
